# cardiac muscle contraction

Organism: Bos taurus
Source: Gene Ontology annotations
Aspect: biological process
Evidence codes: IBA biological aspect of ancestor; IEA electronic annotation; IMP mutant phenotype

Muscle contraction of cardiac muscle tissue.

Genes annotated directly (4):
- CSRP3 (cysteine and glycine rich protein 3): involved in, IBA; IEA
- TNNI3 (troponin I3, cardiac type): involved in, IEA; IBA
- MYH7 (myosin heavy chain 7): involved in, IBA; IEA
- GRK2 (G protein-coupled receptor kinase 2): involved in, IMP PMID:7761854; IEA

Genes annotated directly: involved in, IEA (8):
- ATP1B1 (ATPase Na+/K+ transporting subunit beta 1)
- KCNH2 (potassium voltage-gated channel subfamily H member 2)
- KCNQ1 (potassium voltage-gated channel subfamily Q member 1)
- RYR2 (ryanodine receptor 2)
- SCN2B (sodium voltage-gated channel beta subunit 2)
- SCN3B (sodium voltage-gated channel beta subunit 3)
- SCN4B (sodium voltage-gated channel beta subunit 4)
- SCN5A (sodium voltage-gated channel alpha subunit 5)

Genes annotated directly: involved in, IBA (7):
- TNNI1 (troponin I1, slow skeletal type)
- TNNC1 (troponin C1, slow skeletal and cardiac type)
- TNNT2 (troponin T2, cardiac type)
- MYL3 (myosin light chain 3)
- MYL2 (myosin light chain 2)
- TPM1 (tropomyosin 1)
- TCAP (titin-cap)

Further genes annotated to more specific terms (11):
- ANK2 (ankyrin 2)
- CACNA2D1 (calcium voltage-gated channel auxiliary subunit alpha2delta 1)
- GSN (gelsolin)
- KCNA5 (potassium voltage-gated channel subfamily A member 5)
- KCNJ2 (potassium inwardly rectifying channel subfamily J member 2)
- KCNJ5 (potassium inwardly rectifying channel subfamily J member 5)
- PIK3CA (phosphatidylinositol-4,5-bisphosphate 3-kinase catalytic subunit alpha)
- SCN11A (sodium voltage-gated channel alpha subunit 11)
- SCN1A (sodium voltage-gated channel alpha subunit 1)
- SCN1B (sodium voltage-gated channel beta subunit 1)
- SNTA1 (syntrophin alpha 1)

Identifier: GO:0060048
Synonyms: heart muscle contraction
Parent terms: is a striated muscle contraction; part of heart contraction
Child terms with annotated genes: cardiac muscle cell contraction (18)
